GO term: activation-induced cell death of T cells
Species: Bos taurus
Database: Gene Ontology annotations
Description: A T cell apoptotic process that occurs towards the end of the expansion phase following the initial activation of mature T cells by antigen and is triggered by T cell receptor stimulation and signals transmitted via various surface-expressed members of the TNF receptor family such as Fas ligand, Fas, and TNF and the p55 and p75 TNF receptors.
Identifier: GO:0006924
Synonyms: activation-induced cell death of T lymphocytes; activation-induced cell death of T-cells; activation-induced cell death of T-lymphocytes
Parent terms: is a T cell apoptotic process; part of T cell homeostasis
Aspect: biological process
Evidence codes: IBA biological aspect of ancestor

Genes annotated directly (1):
- FAS (Fas cell surface death receptor): involved in, IBA
